Rheaume et al.Nat Commun.17, Retina
Mus musculus, CellMarker 2.0

Cell Ontology: CL:0000740
Papers: Single cell transcriptome profiling of retinal ganglion cells identifies cellular subtypes. Nature communications 2018 (PMID 30018341)
Tissue: Retina
Condition: normal

Marker genes (3):
- Sox9 (SRY (sex determining region Y)-box 9): single-cell sequencing (PMID 30018341)
- Aga (aspartylglucosaminidase): single-cell sequencing (PMID 30018341)
- Nek7 (NIMA (never in mitosis gene a)-related expressed kinase 7): single-cell sequencing (PMID 30018341)
